GO term: L-lysine transmembrane transporter activity
Species: Mus musculus
Database: Gene Ontology annotations
Description: Enables the transfer of L-lysine from one side of a membrane to the other. L-lysine is 2,6-diaminohexanoic acid.
Identifier: GO:0015189
Parent terms: is a basic amino acid transmembrane transporter activity; is a L-amino acid transmembrane transporter activity
Child terms with annotated genes: high-affinity lysine transmembrane transporter activity (2); L-lysine:L-arginine antiporter activity (3)
Aspect: molecular function
Evidence codes: IBA biological aspect of ancestor; IDA direct assay; IEA electronic annotation; ISO sequence orthology; ISS sequence or structural similarity

Genes annotated directly (8):
- AU018091 (expressed sequence AU018091): enables, IEA
- Slc25a15 (solute carrier family 25 (mitochondrial carrier ornithine transporter), member 15): enables, ISS; IEA; ISO
- Slc25a2 (solute carrier family 25 (mitochondrial carrier, ornithine transporter) member 2): enables, ISO
- Slc66a1 (solute carrier family 66 member 1): enables, ISS; IBA; IEA; ISO
- Slc7a1 (solute carrier family 7 (cationic amino acid transporter, y+ system), member 1): enables, IDA PMID:1652100; IDA PMID:1908564; IBA; IEA; 1 more
- Slc7a2 (solute carrier family 7 (cationic amino acid transporter, y+ system), member 2): enables, IDA PMID:8385111; IBA; IEA
- Slc7a3 (solute carrier family 7 (cationic amino acid transporter, y+ system), member 3): enables, IDA PMID:9334265; ISO; IEA
- Tmem44 (transmembrane protein 44): enables, IBA

Further genes annotated to more specific terms (3):
- Slc25a29 (solute carrier family 25 (mitochondrial carrier, palmitoylcarnitine transporter), member 29)
- Slc7a6 (solute carrier family 7 (cationic amino acid transporter, y+ system), member 6)
- Slc7a9 (solute carrier family 7 (cationic amino acid transporter, y+ system), member 9)
